Gene list: KLE
Species: Homo sapiens
Database: Harmonizome dataset CCLE Cell Line Gene CNV Profiles
Set type: cell line
Association: gene-cell line associations by copy number variation of gene across cell lines
Measurement: copy number variation by microarray

High copy number (900):
ZNF793, LGALS7, ZNF571, ZFP30, DMBX1, ZNF527, ZNF781, KNCN, ZNF607, ZNF571-AS1, CAPN12, PAK4, IFNL2, HSP90AA6P, LGALS7B, ZNF573, ZNF540, LOC644554, WDR87, IFNL3, ZNF875, NCCRP1, LOC100631378, FBXO27, ACP7,
LGALS4, MOB3C, SYCN, MKNK1, MKNK1-AS1, FAAHP1, SHKBP1, LTBP4, SPTBN4, ZNF383, ZNF420, ZNF585B, ZNF585A, LOC644189, ZFP82, LOC728752, ZNF566, ZNF529, ZNF382, ZNF567, ZNF829, ZNF568, ZNF345, ZNF790-AS1, ZNF260,
ZNF461, ZNF850, ZNF790, POLR2I, SPRED3, GGN, RASGRP4, TSLIG3C, TBCB, COX7A1, PSMD8, CAPNS1, ZNF565, KCNK6, RYR1, C19orf33, EIF3K, CATSPERG, YIF1B, ZNF146, MAP4K1, SPINT2, DPF1, PPP1R14A, ACTN4,
NSUN4, FAAH, TSPAN1, POMGNT1, LURAP1, SIPA1L3, LOC100134317, LINC00665, LOC284412, ZFP14, FBXO17, CCER2, NFKBIB, MRPS12, SARS2, SIRT2, RINL, ECH1, HNRNPL, LSM14A, FAM187B, FXYD3, FXYD1, FXYD7, LGI4,
FXYD5, ZNF599, ZNF181, WTIP, ZNF302, SCGB1B2P, UBA2, PDCD2L, GPI, GARRE1, LRFN3, DMKN, KRTDAP, COX6B1, GAPDHS, UPK1A, SBSN, LOC100506469, UPK1A-AS1, ZBTB32, ETV2, TMEM147, ALKBH6, CLIP3, THAP8,
SDHAF1, SYNE4, ARHGAP33, PROSER3, PRODH2, RBM42, LIN37, HSPB6, HAUS5, NPHS1, U2AF1L4, KIRREL2, TYROBP, NFKBID, PSENEN, HCST, ATP4A, IGFLR1, APLP1, KMT2B, LOC100289511, SRSF5, FFAR3, PLD3, PRX,
HIPK4, SERTAD3, SERTAD1, BLVRB, ZNF570, ZNF569, MEIS1, RANGAP1, UQCRH, LRRC41, RAD54L, ITPR2, DHDDS, LIN28A, CHST8, PEPD, KCTD15, CEBPG, CEBPA-DT, CEBPA, HPN, SCN1B, GRAMD1A, HPN-AS1, ZNF792,
SLC7A10, LRP3, MIR5196, HAMP, USF2, CD22, FFAR1, LSR, MAG, SCGB2B2, SCGB2B3P, KCNJ8, WDR62, LOC100128682, FFAR2, WDR88, NUDT19, TDRD12, SLC7A9, ANKRD27, RGS9BP, LOC400684, PDCD5, ZNF507, SUSD6,
CD52, UBXN11, CRYBG2, ZNF683, TOMM40, NECTIN2, APOE, MAP3K10, LGALS13, LGALS16, CLC, LOC100129935, LGALS17A, SELENOV, SAMD4B, EID2, EID2B, ZNF780B, LGALS14, DLL3, TIMM50, ZNF780A, RPS16, SUPT5H, PLEKHG2,
CCNP, TTC9B, AKT2, PAF1, IFNL1, MED29, DYRK1B, GMFG, MIR4530, ZFP36, LEUTX, LRFN1, ZNF546, PSMC4, FBL, MIR641, C19orf47, LOC400685, ZC3H7B, BHLHE41, SSPN, MIR4302, MITF, LOC200772, RNPEPL1,
CAPN10, MIR149, DUSP28, GPR35, PP14571, GPC1, ANKMY1, LDHB, GYS2, MAB21L4, AGXT, ENO1-AS1, ENO1, RHPN2, FAAP24, GPATCH1, CMAS, ABCC9, DPY19L3, CEP89, LINC03103, TSHZ3, FCGBP, LINC00904, ZNF30,
RASSF8-AS1, RASSF8, ST8SIA1, UQCRFS1, ETNK1, AQP12B, AQP12A, ZNF536, SLC48A1, LINC00906, LOC100505835, C2CD5, KIF1A, MIR920, CBR4, RPAP3, ENDOU, RAPGEF3, LMNTD1, POP4, HDAC7, ANKRD55, VSTM2B, LOC284395, C19orf12,
SOX5, LINC00477, LINC01816, URI1, CYP27A1, PRKAG3, SLC9A1, RPA2, RUNX3, CNOT9, PIGV, ZDHHC18, SFN, ARID1A, TTLL4, RNF25, STK36, PLCD4, BCS1L, ZNF142, IFI6, FAM76A, SCARNA1, STX12, PPP1R8,
GPN2, GPATCH3, PTAFR, RNU11, PLEKHF1, GMEB1, RERE, HTR1D, ID3, E2F2, CLIC4, HNRNPR, RPL11, ELOA, ELOA-AS1, GALE, PITHD1, HMGCL, LYPLA2, FUCA1, MIR378F, MDS2, CNR2, SLC11A1, VIL1,
CTDSP1, MIR26B, USP37, GUCY2GP, SNORA44, SNORA61, SNHG12, SNORD99, SNORA16A, RAB42, TAF12, PDIK1L, NR0B2, LOC646471, MTFR1L, SELENON, AUNIP, PAQR7, MIR3917, SLC30A2, TRIM63, LDLRAP1, SMPDL3B, FGR, STMN1,
EXTL1, NUDC, KDF1, PAFAH2, MAN1C1, XKR8, MED18, PHACTR4, THEMIS2, DNAJC8, TCEA3, ASAP3, ZNF436-AS1, ZNF436, CCNE1, YTHDF2, NIPAL3, RCAN3AS, RCAN3, IL22RA1, STPG1, IFNLR1, GRHL3, LOC284632, MIR4684,
EPHA8, C1QA, C1QC, C1QB, MIR4253, TEX46, MIR3115, EPHB2, KDM1A, LUZP1, ALPL, SRRM1, TRNAU1AP, SYF2, LINC02909, BCAT1, IRAG2, FAM110D, ZNF593, RCC1, SNHG3, CNKSR1, CATSPER4, SH3BGRL3, CEP85,
TRNP1, TENT5B, TMEM200B, SRSF4, EPB41, ATP5IF1, RPS6KA1, MIR1976, SESN2, HMGN2, KRAS, MACO1, AHDC1, OPRD1, EYA3, ASB8, PFKM, SRSF10, PNRC2, RAP1GAP, WNT4, ZBTB40, USP48, LOC100506801, ECE1,
MYOM3, WDTC1, PTPRU, RPL21P28, MECR, NCMAP, FAM43B, CAMK2N1, MUL1, LINC01141, MIR548AC, HP1BP3, SH2D5, KIF17, PINK1, DDOST, PLA2G2F, DNAI7, ETFRF1, LOC644961, SENP1, TMEM106C, RHCE, EIF4G3, MATN1-AS1,
MATN1, LDLRAD2, KCNIP2-AS1, KCNIP2, FGF8, OGA, NPM3, PLA2G2D, OTUD3, PLA2G2E, PLA2G2A, PLA2G5, PADI4, PADI6, RCC2, BTRC, VWA5B1, HSPG2, UBXN10, PLA2G2C, MAP3K6, SYTL1, CD164L2, FCN3, TMEM222,
GPR3, COL2A1, NBPF3, MIR3158-2, MIR3158-1, POLL, DPCD, FBXW4, AKR7A2, MIR4420, LAPTM5, RSRP1, KLHDC7A, RNF186, PADI1, IGSF21, ACTL8, HTR6, NBL1, TMCO4, SDHB, CDA, SLC66A1, PADI2, TMEM50A,
MICOS10, MICOS10-NBL1, EMC1, LOC100506730, MRTO4, AKR7A3, VDR, UBR4, PEF1, COL16A1, TAS1R2, MIR4695, ALDH4A1, ARMH3, LDC1P, ARHGEF10L, SDC3, SNORD103C, SNORD103B, SNORD103A, SERINC2, AKR7L, PAX7, LINC01226, HCRTR1,
TINAGL1, NKAIN1, SNRNP40, MIR4254, ZCCHC17, TSSK3, FAM229A, MARCKSL1, BSDC1, LCK, CAPZB, FABP3, LINC00489, KPNA6, LOC100505841, ZNF474, SNCAIP, BLCAP, NNAT, CPLANE2, ARHGEF19, MIR548AV, PADI3, ADGRB2, RBFOX3,
PUM1, ZBTB8B, HDAC1, TMEM234, CCDC28B, MTMR9LP, DCDC2B, FAM167B, EIF3I, IQCC, TXLNA, RHEX, CCZ1B, CSMD2-AS1, HMGB4, SPATA21, C1orf94, LINC01134, TMEM39B, SMIM1, CCDC27, GFOD3P, C1orf174, DFFB, LRRC47,
CEP104, LOX, IFFO2, KHDRBS1, MFAP2, ATPAF1, S100PBP, FNDC5, LOC284661, NECAP2, SZRD1, TSLIG1, ATP13A2, WRAP73, TPRG1L, TP73, SPOCD1, C1orf216, CLSPN, FBXO42, RBBP4, SFPQ, NHSL3, YARS1, SYNC,
ZBTB8A, AJAP1, NCDN, KIAA0319L, MIR3605, TMEM54, HPCA, LINC01346, MIR4689, TRIM62, UQCRHL, AK2, AZIN2, PRDM2, EPHA2, MIR4417, TMEM51-AS1, PDPN, CTRC, CASP9, CELA2A, CELA2B, EFHD2, ZBTB17, SPEN,
UTS2, VAMP3, PER3, MIR551A, ZNF362, SRARP, PSMB2, TFAP2E, AGO4, LOC400736, ZMYM4, PHC2, ZSCAN20, ACOT7, SPEN-AS1, RNF19B, DFFA, CORT, CENPS-CORT, CENPS, CSMD2, SLC25A34, TRMT61B, FBLIM1, TMEM82,
PTP4A2, GPR153, HES3, RNF207, ICMT, RPL22, WASF2, AGMAT, DNAJC16, CHD5, TNFRSF9, GJB4, GJB5, PARK7, PRAMEF16, LRRC38, AGO1, RBP7, ERRFI1, TARDBP, MASP2, DCPH1, CIROZ, ANGPTL7, MTOR-AS1,
UBIAD1, LINC00339, DRAXIN, FBXO2, MAD2L2, FBXO6, DISP3, CFAP107, PRAMEF12, AADACL4, MIR4632, GJA4, GJB3, AADACL3, KCNAB2, DDI2, PRAMEF1, HSPB7, MIR34A, PLOD1, MIIP, MFN2, MTOR, SRM, EXOSC10,
GPR157, KIAA2013, ZMYM1, PRAMEF17, CASZ1, TMEM35B, LOC653160, PGD, NMNAT1, DHRS3, RMND1, TNFRSF8, AGTRAP, MTHFR, PRAMEF14, PRAMEF9, PRAMEF15, HES2, MIR4252, ESPN, TEKT2, ADPRS, COL8A2, PPP1CB, PEX14,
CELA3A, PER3P1, PCARE, FBXO44, AGO3, RNU6-48P, TNFRSF1B, CDC42, GLCCI1, CROCCP3, FAM131C, SPDYA, CLCNKB, SLC45A1, TMEM17, CLCNKA, UBE4B, SLC2A5, SLC2A7, ZMYM6, PRAMEF19, LOC391003, LZIC, CTNNBIP1, TMEM201,
NOL9, PLEKHG5, TAS1R1, TNFRSF25, ZBTB48, CLCN6, KLHL21, PRDM16-DT, ACTRT2, NPPB, NPPA, NPPA-AS1, B3GNT2, PHF13, THAP3, MIR4251, CCDC170, ICA1, PLB1, DNAJC11, MAP7D1, MEGF6, ARHGEF16, TRAPPC3, CBLN2,
TOGARAM2, FHAD1, CA6, PRAMEF11, VPS13D, NXPH1, CROCCP2, MIR199A1, MIR4748, TMED1, DLGAP3, SMIM12, LOC400655, NPHP4, C18orf63, TIMM21, FBXO15, C19orf38, CARM1, CLSTN1, KRTAP19-1, KRTAP19-4, KRTAP19-5, KRTAP19-3, KRTAP19-2,
PRAMEF20, KRTAP13-4, KRTAP15-1, KRTAP13-3, PIK3CD-AS1, LOC100505817, PAXBP1-AS1, ILF3-DT, EPCIP-AS1, CFAP298, EPCIP, LINC01548, TCP10L, LINC00515, MIR155, MIR155HG, GABPA, ATP5PF, JAM2, PRDM16, GRIK1-AS1, OR2T29, CYB5A, KRTAP13-1, KRTAP23-1,
KRTAP27-1, MIR4327, KRTAP13-2, KRTAP26-1, LINC00307, KRTAP24-1, KRTAP25-1, CLDN8, LOC729737, KRTAP22-1, KRTAP20-4, KRTAP6-3, KRTAP22-2, KRTAP20-1, KRTAP6-1, KRTAP6-2, LINC00310, KRTAP19-7, KRTAP20-2, KRTAP20-3, KRTAP21-3, KRTAP19-6, CSF3R, PIK3CD, MIR638,
QTRT1, KRTAP21-2, KRTAP21-1, KRTAP11-1, OLIG2, SLC44A2, KRTAP8-1, DONSON, KRTAP7-1, ILF3, APP, SYNJ1, PAXBP1, OLIG1, KCNG2, NETO1, ANKRD30BP2, DIPK1C, ATG4D, MIR1238, SLC66A2, HSBP1L1, TXNL4A, CLIC6, LINC00160

Low copy number (644):
APOC4-APOC2, SNORD115-8, IGSF23, APOC1P1, GLB1L2, SNORD115-7, CLASRP, CEACAM16, BCL3, CEACAM19, APOC4, ZNF234, APOC2, ZNF224, ZNF225, APOC1, CBLC, CLPTM1, LOC100379224, ZNF284, TRAPPC6A, GEMIN7, BCAM, MIR4531, PPP1R37,
RELB, ZNF296, BLOC1S3, ZNF112, ZNF233, ZNF235, ZNF227, PLCD3, SNRPF, CEACAM8, B9D2, TMEM91, EXOSC5, BCKDHA, TGFB1, SRRM5, CADM4, ZNF576, ZNF428, ZNF575, LYPD3, PHLDB3, ETHE1, IRGQ, PINLYP,
PSG3, PSG8, GIPR, MIR642A, MIR642B, FBXO46, LOC388553, DMWD, QPCTL, SIX5, SNRPD2, DMPK, RSPH6A, SYMPK, NANOS2, EXOC3L2, NOVA2, FOXA3, IRF2BP1, MYPOP, MIR769, PGLYRP1, CCDC61, ZNF180, ZNF229,
TNRC18, ZNF230, ZNF221, ZNF155, ZNF222, SMG9, KCNN4, IRGC, SNORD109A, SNORD115-6, SNORD115-4, ZNF226, SNORD109B, PVR, NKPD1, SNORD115-10, SNORD115-5, AVEN, SNORD115-9, SNORD115-12, ZNF285, MPZL1, NUMBL, ACTMAP, SNRPA,
EGLN2, RAB4B, RAB4B-EGLN2, MIA-RAB4B, MIA, ITPKC, CEACAM1, CYP2B7P, CEACAM21, B3GNT8, AXL, CYP2A13, CD79A, ERICH4, CEACAM4, RPS19, LYPD4, ARHGEF1, DMRTC2, DMAC2, ATP1A3, RABAC1, CEACAM7, CYP2S1, PCAT19,
CYTH3, PLAUR, POLR1G, ERCC1, PPM1N, FOSB, MIR330, EML2-AS1, RTN2, EML2, GPR4, PPP1R13L, TADA2A, CXCL17, CEACAM22P, KDM4B, GSK3A, ERF, ZNF526, GRIK5, ZNF574, DEDD2, RNU6-78P, N4BP2L1, ZAR1L,
MAB21L1, STARD13-AS, MICOS10P1, N4BP2L2-IT2, CCNA1, SERTM1, RFXAP, EXOSC8, ALG5, RFC3, SHISA2, AMER2, HSPH1, MTMR6, PABPC3, CPAP, RNF17, NUP58, TPTE2P6, HNRNPUL1, CCDC97, PRG1, RASL11A, MTIF3, SNORD102,
SNORA27, RPL21, POLR1D, ZNF223, ZNF45, ZNF404, LOC100505715, LYPD5, ZNF283, CEACAM3, SPATA13, YAP1, COQ8B, CEACAM5, CEACAM6, TEX101, VASP, MARK4, CYP2C9, LIPE, CNFN, TMEM145, MEDAG, HMGB1, USPL1,
MIR4323, LOC100505622, POU2F2, SLC46A3, POMP, CIC, PAFAH1B3, PRR19, FAM86DP, LINC00423, C1QTNF9, GPR12, N4BP2L2, SPATA13-AS1, GTF3A, CCDC169, CKM, RNF6, CEACAM20, XRCC1, RXFP2, GSX1, USP12, C1QTNF9B, PCOTH,
LDB3, CDX2, URAD, PDX1, CYP2G1P, HHLA1, TEX26-AS1, LINC00398, MICU2, ZDHHC20, SAP18, SKA3, MRPL57, MTUS2-AS1, KL, LINC00366, NHLRC3, MIR4305, SHLD2, UFM1, PROSER1, STOML3, LINC00332, LINC00548, KBTBD7,
KBTBD6, MIR320D1, PAN3-AS1, LINC00297, SH3BGRL2, POSTN, SOHLH2, SPART-AS1, LINC00547, CSNK1A1L, SPART, SUPT20H, CDK8, MIR621, MRPS31, C9orf152, RNU6-76P, OR7E37P, MIR2276, CD177, CA10, IL17D, LINC00327, XKR9, EEF1AKMT1,
CYP2F1, B3GAT2, NAA16, MIPEP, MEGF8, CCDC15, LINC00544, KLC3, UBL3, TMEM218, LINC00426, ATP12A, DHRS1, FEZ1, PUS3, HYLS1, PATE4, STT3A, PATE1, CHEK1, ACRV1, PATE2, PATE3, WBP4, BASP1P1,
FAM216B, VWA8-AS1, MTRF1, SUGT1P3, AKAP11, CCDC169-SOHLH2, WASF3, PROKR1, MIR3167, KIRREL3-AS3, PDS5B, MIR5006, DDX25, RPUSD4, SRPRA, SIRAL1, GSEC, FOXRED1, DNAJC15, XPO4, LRRTM4, LINC00424, CYP2B6, PAN3, OPA3,
MIR4499, PSG2, SACS, PSG1, ELF1, COG6, KATNAL1, EI24, TNFSF11, SMAD9, SLC25A15, RNU6-67P, FOXO1, KIRREL3-AS2, ST3GAL4, TIRAP, DCPS, ZNF18, DNAH9, GRM7, ATP5F1EP2, B3GAT1, PSG7, PSG6, PSG11,
PSG10P, SHC2, GJB6, BRCA2, LINC00571, APLP2, NFRKB, ADAMTS15, TMEM45B, ST14, ZBTB44, PRDM10-DT, PRDM10, SENCR, KCNJ1, FLI1, FGF9, CDON, UXS1, LINC00457, RGCC, GJB2, KCNJ5-AS1, VWA8, EIPR1,
SGCG, THSD4, LOC100289650, TPTE2, SHISA6, COL4A2, KCNJ5, ARHGAP32, LINC00421, TPTE2P5, SNX19, DCLK1, CRYL1, SLC44A5, ZMYM5, SLC37A2, BARX2, GJA3, CYP2A7, IFT88, FLT3, DNAJC24, SPATA19, LATS2, PARP4,
PSG5, B3GLCT, ADAMTS8, TRPC4, FLT1, ACAD8, THYN1, VPS26B, JAM3, ZMYM2, SEPTIN9, SAXO2, ASIC2, STARD5, TMC3, MEX3B, MIR549A, TM2D3, CFAP161, TMPRSS11E, LHFPL6, CHRNA5, CHRNB4, CHRNA3, NCAPD3,
GLB1L3, B3GAT1-DT, CPEB1, MAP2K4, IDH3A, CALHM1, EFL1, TEX26, CEMIP, TARS3, IGSF9B, MIR4697, LINS1, ALDH1A3, ASB7, USP22, RNU6-52P, MPHOSPH8, NBEA, CRTC3, SKIC8, DNAJA4, CRABP1, FRY, HYKK,
PSMA4, KRT75, ADAMTS7P1, ST20-AS1, BCL2A1, GOLGA6L10, ZFAND6, ACSBG1, TP53AIP1, HDDC3, FURIN, FES, MAN2A2, PRC1-AS1, PRC1, MESP1, WDR93, PEX11A, PLIN1, OR4F15, OR4F6, IL16, TLNRD1, MESD, MIR4514,
ABHD17C, TICRR, LINC00598, ANKRD20A9P, LOC100507472, C15orf40, RAMAC, FSD2, WHAMM, SCARNA15, GABARAPL3, MORF4L1, CTSH, ADAMTS7, IREB2, PSPC1, LINC00442, RASGRF1, LNX2, ST20, LINC00927, LOC338963, AP3B2, LOC283692, RCCD1,
UNC45A, LINC00928, LOC91450, TBC1D2B, SH2D7, KIF7, ARPIN, MIR5094, OR4F13P, SELENOS, SNRPA1, NGRN, CIB1, TTLL13, NMB, WDR73, LINC00933, SEC11A, SCAND2P, ZSCAN2, ALPK3, ZNF774, UBE2Q2P1, LOC100128239, MIR184,
ANKRD34C, FAH, LOC283693, RHCG, MIR9-3, ASB9P1, C15orf32, IDH2, MIR9-3HG, ARPIN-AP3S2, AP3S2, BLM, SV2B, MESP2, ANPEP, CYP2A6, FREM2, ANKRD26P3, MIR4515, BNC1, TM6SF1, HDGFL3, LOC100507217, GDPGP1, IQGAP1,
LOC646938, ST20-MTHFS, MTHFS, MINAR1, SLC7A1, POLG, FAM174B, SEMA4B, ST8SIA2, CHSY1, RLBP1, ABHD2, FANCI, MIR3175, PIGZ, TMED3, PDE8A, ZNF710, LINC00930, VPS33B, CHD2, TYW1, MIR548AP, DGKH, SPATA41,
ENOX1, AEN, MIR7-2, MIR1179, MIR3529, AGBL1-AS1, KLHL25, MIR1276, MGAT5B, RGMA, EFL1P1, TTC23, TUBA3C, SH3GL3, CHODL, NCBP2AS2, CERS3, LINC00052, NTRK3-AS1, MRPS11, MRPL46, DET1, ISG20, DNM1P46, LYSMD4,
NCBP2, MFGE8, KIRREL3, OR4F4, LRRC28, LRRK1, PKNOX2, CIB2, MEF2A, PHACTR3, SESTD1, HAPLN3, ETS1, LOC729911, CALHM2, TPTE2P1, DNM1P41, GOLGA6L5P, SYNM, ERCC2, BTBD1, LINC00924, ZNF592, PGPEP1L, ARNT2,
PDCD11, MIR4714, ARRDC4, LETR1, MTUS2, SLC28A1, ACAN, FAM169BP, STARD13, NR2F2, MIR1469, SNORA50C, SNORD104, CACNA1C, NTRK3, PTPRN2, EPSTI1, FCRLA, SPATA8
